# spermatogenic failure 22

Organism: Drosophila melanogaster
Source: Alliance of Genome Resources disease annotations
Evidence codes: IEA electronic annotation

A spermatogenic failure that is characterized by autosomal recessive inheritance of spermatocyte maturation arrest resulting in azoospermia that has material basis in mutation in the MEIOB gene on chromosome 16p13.

Associated genes (1):
- hdm (hold'em): implicated via orthology, IEA based on MEIOB (Hsa)

Identifier: DOID:0070177
Synonyms: SPGF22
Parent terms: is a autosomal recessive disease; is a spermatogenic failure; is a azoospermia
